Disease: rhizomelic chondrodysplasia punctata type 5
Species: Xenopus laevis
Database: Alliance of Genome Resources disease annotations
Description: A rhizomelic chondrodysplasia punctata that has material basis in autosomal recessive inheritance of homozygous or compound heterozygous mutation in the PEX5 gene on chromosome 12p13.31.
Identifier: DOID:0110854
Synonyms: RCDP5
Parent terms: is a rhizomelic chondrodysplasia punctata
Evidence codes: IEA electronic annotation

Associated genes (1):
- pex5.S (peroxisomal biogenesis factor 5 S homeolog): implicated via orthology, IEA based on PEX5 (Hsa)
